# ZNF432 (zinc finger protein 432)

Organism: Homo sapiens
Source: ChEA3 tissue library, hematopoietic
Content: genes co-expressed with the factor in samples of this tissue

Co-expressed genes (300):
RPS3AP2 RP11-337C18.4 DOP1A NPM1P19 SYT3 RPL21P75 TMC4 SALL4 MANSC1 MTND1P34 AC080002.1 GGT6 ARPIN HYPK SLC66A1LP RP11-346I3.2 ELAPOR1 RP11-2I17.1 C6orf141 ACBD7 IL5 GALR1 PDE4C TSPY5P TCF23
ZNF843 AS3MT MOGAT3 CCBE1 TRO PCDHB1 LGI1 RP4-733B9.1 SSTR2 CHORDC2P KSR2 CA6 TRIM16L KLHL35 AP000593.6 ZNF835 TYRO3 KCTD19 ITGB8 ZNF674 AC005154.8 RPS3AP5 NPFFR1 DENND2A VSTM4
SLC1A6 USHBP1 RPL31P12 PIGR FLT3LG BNIP3P37 RPLP0P2 GLB1L3 MPPED2 PTPN20CP AL354828.1 RPL13AP25 MOBP DACT3 RP11-333E13.4 CA5A GTF2IRD1 PGBD5 SUGCT RP1-278E11.3 ASGR1 ZNF382 ZNF19 HAP1 HAMP
UGT2A1 CAMK2B IYD SHH AGBL3 TMEM130 BCL2L15 TMEM40 GAPDHP44 PKD1L2 ZNF774 TTC22 TINCR RPL21P33 RP11-139F4.2 ARHGEF4 MAS1 NPHP1 XKR4 ACP7 MAST1 FRMPD3 FBXL8 ANKRD36B IL17RD
IQANK1 RP11-535I24.2 ZDHHC8BP FRG2 KCNK3 CHST6 CYP17A1 TPTE2P2 PLA2G4C IGHEP2 RPL21P11 PRSS27 GPLD1 TINAGL1 CH17-223I5.7 RP11-564H18.1 RP11-485B17.12 RP1-202I21.3 RP11-529J17.5 FXYD6P3 RP11-627K11.5 AC087651.1 AC005042.1 AC006499.9 AC007322.5
AC008622.1 AC008641.1 AC011380.1 AC012363.1 AC016734.1 AC018902.1 AC022210.1 AC026449.1 AC055866.1 AC069499.1 AC073130.2 AC091304.1 AC098784.1 AC104581.1 AC105009.1 AC126407.1 AL049872.1 AL138751.1 AL158839.1 AL356135.1 AP001888.1 CR759815.1 CR847794.1 CT476828.15 CT476828.7
CT476828.8 CTD-2031P19.4 GU182354.5 GU182358.3 HCG19P IGHD1-1 IGHD1-14 IGHD1-20 IGHD1-26 IGHD1-7 IGHD1OR15-1A IGHD1OR15-1B IGHD2-21 IGHD4-11 IGHD4-17 IGHD4-23 IGHD4-4 IGHD4OR15-4A IGHD4OR15-4B IGHD5-12 IGHD5-18 IGHD5-24 IGHD5-5 IGHD5OR15-5A IGHD5OR15-5B
IGHD6-13 IGHD6-19 IGHD6-25 IGHD6-6 IGHD7-27 IGHV1OR16-2 IGHVIII-22-2 KRT18P53 NMTRS-TGA3-1 RP1-66C13.2 RP11-145M9.2 RP11-157B13.10 RP11-23E10.5 RP11-324E6.8 RP11-395E19.5 RP11-432M8.4 RP11-435I10.6 RP11-467N20.8 RP11-552E4.4 RP6-166C19.17 RP6-166C19.18 RP6-166C19.20 RP6-166C19.23 RPL41P5 TRBD1
TRDD1 TRDD2 TRDD3 TSPY16P USP9YP22 USP9YP24 WI2-1043J20.1 IGHVII-62-1 RP11-17E15.1 GS1-388B5.8 TSPY21P CH17-184J24.5 RP11-483E23.12 RP11-536P16.11 CT47A6 RP1-37N7.7 AC087499.8 AC063956.1 AC063956.2 CTD-2057D4.2 CYP3A137P TRAPPC2P9 CTB-147N14.7 RP5-1193P9.2 RP11-507A3.1
CTD-2579N5.4 RP13-177J6.1 RP13-177J6.2 RP11-105L10.1 ELOCP13 AC010154.2 SLC24A2 RP11-42I10.3 KRTAP5-14P AP000351.4 TSPY18P TSPY19P KRTAP9-11P AC006335.10 RP5-901A4.5 RP11-153F5.2 RP11-492L8.1 DUX4L12 GU182354.3 RP11-1236K1.11 RP11-568A7.1 RP11-790L1.3 RP4-608O15.3 AL135842.1 AC137527.2
GU182353.5 BORCS8 KSR1P1 GU182355.5 ZNF556 RP5-1014O16.9 PRAMEF28P RPS27AP14 RP11-726G23.8 ELOCP5 RP6-166C19.12 RP6-166C19.13 RP6-166C19.15 RP6-166C19.16 RP6-166C19.19 RP6-166C19.21 RP11-932O9.3 REXO1L4P SLC28A2 RP11-1437A8.7 RP11-23E10.7 SAMD5 SLC25A1P2 AC009947.2 PLA2G12AP2
CTC-457E21.7 RP1-232L24.5 RP11-144A16.4 RP11-373F14.2 RP11-160K17.1 RP11-75A5.1 RP1-138A5.2 AC004386.3 AGPAT5P1 RP11-657G5.2 CHRNA5 FER1L5 RP11-626K17.5 AC007557.5 ATP6V0D2 ELOCP4 RP1-209B9.2 RP11-167H9.1 RGS9 RP11-450H5.4 RP1-107N3.2 RP11-700E23.3 RP11-475F14.1 USP9YP8 CTD-2194M22.1
